Inward rectifier potassium channel Kir3.4 (KCNJ5)
Therapeutic Target Database, clinical trial target

Gene: KCNJ5
Synonyms: Potassium channel, inwardly rectifying, subfamily J, member 5; KCNJ5; KATP-1; KATP channel; Inward rectifier K+ channel Kir3.4; Heart KATP channel; GIRK4; Cardiac inward rectifier; CIR
Class: Inward rectifier potassium channel
Function: This potassium channel is controlled by G proteins. Inward rectifier potassium channels are characterized by a greater tendency to allow potassium to flow into the cell rather than out of it. Their voltage dependence is regulated by the concentration of extracellular potassium; as external potassium is raised, the voltage range of the channel opening shifts to more positive voltages. The inward rectification is mainly due to the blockage of outward current by internal magnesium. Can be blocked by external barium.

Drugs by highest clinical status
Phase 2: phorbol 12-myristate 13-acetate (inhibitor (gating inhibitor))
Investigative: PIP2 (activator)
